negative regulation of serotonin secretion
Macaca mulatta, Gene Ontology annotations

Any process that stops, prevents, or reduces the frequency, rate or extent of the regulated release of serotonin.

Identifier: GO:0014063
Synonyms: down regulation of serotonin secretion; down-regulation of serotonin secretion; downregulation of serotonin secretion
Parent terms: is a regulation of serotonin secretion; is a negative regulation of monoatomic ion transport; is a negative regulation of secretion by cell
Regulates: negatively regulates serotonin secretion
Aspect: biological process
Evidence codes: IEA electronic annotation; ISS sequence or structural similarity

Genes annotated directly (2):
- HTR1B (5-hydroxytryptamine receptor 1B): involved in, IEA
- LILRB1 (leukocyte immunoglobulin like receptor B1): involved in, ISS
